Organism: Homo sapiens
Source: Rat Genome Database disease ontology annotations
Evidence codes: IAGP association of genotype and phenotype

Genes annotated directly (1):
- MYH14 (myosin heavy chain 14): IAGP from ClinVar PMID:25741868

Disease: Autosomal Dominant Deafness 4
Identifier: DOID:9005230
Synonyms: DFNA4
Parent terms: is a autosomal dominant nonsyndromic deafness
